CD4+ T cell, Esophagus
Homo sapiens, CellMarker 2.0

Cell Ontology: CL:0000624
Papers: scRNA-seq assessment of the human lung, spleen, and esophagus tissue stability after cold preservation. Genome biology 2020 (PMID 31892341)
Tissue: Esophagus
Condition: normal

Marker genes (3):
- CD3E (CD3 epsilon subunit of T-cell receptor complex): experiment (PMID 31892341)
- CD4 (CD4 molecule): experiment (PMID 31892341)
- CD8A (CD8 subunit alpha): experiment (PMID 31892341)
